SPATA2 (Homo sapiens): relations recorded in MSigDB transcription factor motif sets

SPATA2 has its expression controlled by AR; E4F1; NFIL3; RFX1.